MOSPD2
Homo sapiens, miEAA, miRTarBase mature

microRNAs (3):
hsa-miR-19b-3p, hsa-miR-30a-5p, hsa-miR-155-5p
